# Thumb symphalangism

Organism: Homo sapiens
Source: Human Phenotype Ontology gene annotations

Congenital fusion (ankylosis) of the interphalangeal joint of the thumb.

Genes with this phenotype in their diseases (3):
- SF3B4 (splicing factor 3b subunit 4): Nager acrofacial dysostosis (OMIM:154400, 1/18)
- TOP2B (DNA topoisomerase II beta): B-cell immunodeficiency, distal limb anomalies, and urogenital malformations (OMIM:609296, 5/5)
- UBAP2L (ubiquitin associated protein 2 like): neurodevelopmental disorder with impaired language, behavioral abnormalities, and dysmorphic facies (OMIM:620494, 2/2)

Identifier: HP:0009656
Synonyms: Fused thumb bones; Fused thumb phalanges; Symphalangism of the distal and proximal phalanges of the thumb
Parent terms: is a Distal finger symphalangism; is a Abnormality of the distal phalanx of the thumb; is a Synostosis of thumb phalanx
